RARB (retinoic acid receptor beta)
Homo sapiens, ChEA3 tissue library, ovary

Content: genes co-expressed with the factor in samples of this tissue

Co-expressed genes (300):
AQP7P1, GLRX, RBPMSLP, OR7E158P, CTC-756D1.1, TBC1D30, DSCAM, OR13K1P, TRABD2B, TRPM3, OR4A12P, TRAV3, RP11-1006G14.3, RP11-72K17.1, TSPAN14, MRC1, RP11-345K9.3, OR51A10P, CTC-459F4.7, RP1-3E10.2, RPL12P1, RP4-631H13.5, OR2R1P, RP11-622A1.1, ADAMTS12,
KIF6, AP004289.2, RP11-1267H10.3, ZNF384, RP11-434C1.4, CFL1P7, KCTD13, HDX, PMPCAP1, RP11-618P13.1, TDRD10, CREB3L3, ELMO1, SNX19P3, XRCC6P4, HEMGN, ANP32BP1, PDILT, SULT1A2, AL137860.1, FAM86GP, RP11-83A24.1, PLEKHG7, ZIK1P1, RP11-342M3.2,
HTR2A, RP11-478H16.1, EIF4E1B, AC022182.2, KRT74, PROZ, XIRP1, FKBP15, STPG3, SLC51A, AC025335.1, HLF, AC060834.2, NTMT2, GGTA1P, GPN3P1, TRBV2, RNASE11, OR7E46P, FOLH1B, RP11-97C18.1, KCNH8, ZFYVE9P1, TPST2P1, NR1I2,
MAGEB6B, CCDC148, ATP5PDP2, AC236040.1, AC208162.1, AC225828.1, AC254847.1, BEND2, ST13P5, OR14K1, SLC12A5, RP11-631M21.7, RP11-162G10.1, IGHV1-17, RP3-407E4.3, TRIM64EP, OTUD6A, RPL23AP62, SLC25A39P1, PRNT, KLKP1, ALG11, GS1-124K5.10, OR5E1P, HMHB1,
ZNF890P, MTND4P27, RP11-402P6.5, ART1, FAM124B, ABCC8, CYP2C58P, TMEM105, OR52U1P, RMDN2, RP11-453E17.4, AC066615.1, NME7, DDX11L16, RPE65, CTC-209L16.1, F7, RP11-374I15.1, CUBNP2, KB-226F1.5, HNRNPMP1, RP11-296O14.2, OR6C71P, FRG1KP, PDLIM1P1,
RP11-76H14.2, SIGLEC27P, RP11-359P18.6, PSMC1P4, TGIF2P1, MAGEB4, SLC16A1P1, RP11-136I14.3, MTND5P31, YME1L1P1, PABPC1P9, RP1-106C24.1, DNAJA1P5, MTND6P22, MTND5P14, SPANXN5, ERP44, MPPED1, CCDC17, RP11-333E13.2, APOOP3, CTD-2012B7.1, ZSWIM5P3, RP11-248J23.5, ANKRD26P4,
LILRP2, RP11-857B24.3, RP11-3M1.3, DCANP1, CLEC6A, RP11-745H7.1, RP13-383K5.4, SERPINA12, RP3-343K2.4, MTCYBP32, RP11-424E7.6, PSMA2P1, MTCO1P43, XCL2, GS1-531I17.2, NTRK3, MARK3P3, DUSP21, CFAP45, RP11-638I8.1, MFAP1P1, INHCAP, RP11-161H23.10, RP11-93M12.1, MTCO2P21,
RP11-1149M3.2, ZFY, AC087762.1, TMSB4XP4, PGAM4P2, CACNG7, LRRC27, SLC24A3, PROX1, RPL21P106, RHD, SUOX, RP11-108N13.1, PRAMEF19, TRBV5-1, IGKV1D-22, NRDE2, RP11-451F14.1, AKNAD1, AC007237.2, CCDC150P1, MTRF1, BAIAP2L1, TP53INP2, SERTM2,
ANKS4B, RP11-478B11.2, PRRT1, RP3-522J7.5, GRAMD4P1, FP325317.1, RPL23AP17, ADCY1, RP11-188I24.1, OTUD4P1, RP11-272L13.4, RP11-432F4.2, IRF2, FXYD1, RP11-260N14.1, ATXN7L2, ADAM6, RP11-478C6.5, RP11-44F14.1, RP11-340M11.1, PTMAP2, RP1L1, AP002962.1, AC004453.8, CPZ,
NARF, TMED10P2, DCAF13P1, RP11-177N22.2, DLL1, RHOQP3, BMPR1AP1, AC016712.1, ABRA, IGSF5, MTND4P35, RP11-141P6.1, MCM8, ANKRD62, RP11-570P14.1, MTND5P19, CTD-3105H18.4, TSNAX-DISC1, TRAV10, ZNF547, INTU, RP11-467L19.11, SEC14L3, AC037459.4, C10orf62,
RP11-1J11.1, CTC-278L1.1, SSX1, TRAV12-2, RP11-831H9.11, PMS2P6, CTC-303L1.1, RP4-640E24.1, RP11-9J18.1, CYCSP24, RPS4XP22, RP11-1016B18.1, NDUFB8P2, FDPSP2, WAS, TTLL13, AC013268.3, RP11-437B10.1, RP11-445P17.6, AFG1L, CLK4, TUBGCP6, POU5F1P5, RP11-134E15.1, ADIG,
KCNB2, HAUS6P1, NUBPL, TTC16, WDR7, MSMP, WNT8B, GTF2IP9, MRPS35P3, RAB28P5, CTD-2349B8.1, RP11-229P13.2, SEPHS1P7, RP3-455H14.1, ARHGAP15, SUMO2P1, TSPAN11, AGGF1P10, GCNT1P3, ANKRD34C, GLUD1P4, RP11-397G17.1, SPI1, CPEB3, HOXB4
